Organism: Arabidopsis thaliana
Source: Gene Ontology annotations
Aspect: cellular component
Evidence codes: IDA direct assay

Genes annotated directly (2):
- AT3G28370 (spindle assembly checkpoint component): is active in, IDA PMID:37973938
- AT1G33500 (tropomyosin): is active in, IDA PMID:37973938

GO term: central element
A structural unit of the synaptonemal complex found between the lateral elements.
Identifier: GO:0000801
Parent terms: is a cellular anatomical structure; part of synaptonemal complex
